Disease: Inappropriate crying
Species: Homo sapiens
Database: DisGeNET, all sources
UMLS: C0860609
Class: Finding

Score 0.1 to 0.3 (8):
MECP2 SLC18A2 SLC35A2 IQSEC2 PHGDH PSAT1 KIF15 SLC19A3
